Cell type: Natural killer cell, Kidney, Renal carcinoma
Species: Homo sapiens
Database: CellMarker 2.0
Cell Ontology: CL:0000623
Papers: Signatures and Specificity of Tissue-Resident Lymphocytes Identified in Human Renal Peritumor and Tumor Tissue. Journal of the American Society of Nephrology : JASN 2021 (PMID 34074699)
Tissue: Kidney
Condition: Renal carcinoma

Marker genes (1):
- CD69a: experiment (PMID 34074699)
